Cell type: Naive CD8+ T cell, Liver
Species: Homo sapiens
Database: CellMarker 2.0
Papers: Single-cell RNA sequencing reveals the heterogeneity of liver-resident immune cells in human. Cell discovery 2020 (PMID 32351704)
Tissue: Liver
Condition: normal

Marker genes (10):
- CCR7 (C-C motif chemokine receptor 7): experiment (PMID 32351704)
- LEF1 (lymphoid enhancer binding factor 1): experiment (PMID 32351704)
- MAL (mal, T cell differentiation protein (MAL blood group)): experiment (PMID 32351704)
- MYC (MYC proto-oncogene, bHLH transcription factor): experiment (PMID 32351704)
- NOSIP (nitric oxide synthase interacting protein): experiment (PMID 32351704)
- RCAN3 (regulator of calcineurin 3): experiment (PMID 32351704)
- SELL (selectin L): experiment (PMID 32351704)
- SOCS3 (suppressor of cytokine signaling 3): experiment (PMID 32351704)
- TCF7 (transcription factor 7): experiment (PMID 32351704)
- TSHZ2 (teashirt zinc finger homeobox 2): experiment (PMID 32351704)
